premature homologous chromosome segregation
Schizosaccharomyces pombe, PomBase single-locus phenotype annotations

A cellular process phenotype in which homologous chromosome segregation begins earlier than normal.

Identifier: FYPO:0004668
Synonyms: advanced homologous chromosome segregation; premature chromosome segregation during meiosis I
Parent terms: is a abnormal homologous chromosome segregation

Genes whose perturbation gives this phenotype (2):
- rad21 (mitotic cohesin complex non-SMC subunit Rad21): rad21-K1 (unknown, Not assayed or wild type, microscopy) PMID:31532702
- rec8 (meiotic cohesin complex kleisin subunit Rec8): rec8delta (deletion, microscopy) PMID:12665553
